# ZNF548 (zinc finger protein 548)

Organism: Homo sapiens
Source: GTRD 20.06
Method: at least one ChIP-seq meta-cluster of the factor in the promoter, -1000 to +100 bp from the transcription start site

Bound genes (68):
TEDC2 RNU4ATAC IFNGR1 DUSP15 INTS3 MBOAT1 AC004241.4 FAM111B ATP9B FCHSD2 CAMKK1 CILK1 LINC00589 ATP6V0E2-AS1 ATP6V0E2 XXYLT1 FOXA2 SLC9A1 KNSTRN AL355075.4 RN7SL165P CDC42BPA ARL4A ENSG00000254929 UQCC6
SVIP WDR62 CDKN3 RGCC AP001476.3 NBN STAT6 MCCC2 ENSG00000272752 CAPNS1 CAMK2N1 VESTAR ISLR2 STAG3L5P NAXE SCGB1D2 NCOA3 TRAK1 ENSG00000205622 TMEFF2 SMG7 TAF1A NECAP2 CLK3 KSR2
PLD3 ZNF433-AS1 AL390254.1 PLEKHG5 THAP8 PARP2 SART3 MGST3 MORN3 RPPH1 TAF1A-AS1 HMGN3-AS1 BAHCC1 NIBAN3 C19orf47 SNIP1 BMP3 ENSG00000265451
